GOBP_RESPONSE_TO_INTERLEUKIN_17
Homo sapiens, MSigDB 2026.2.Hs, GO biological process

response to interleukin-17

Exact source: GO:0097396

Members (24):
CXCL10, IKBKE, IL17A, IL17B, IL17F, IL17RA, IL17RB, IL17RC, IL17RD, IL17RE, IL17REL, IL1B, IL25, MIR135A1, NFKB1, NFKBIZ, NOTCH1, SOCS3, SRSF1, TRAF2, TRAF3IP2, TRAF5, TRAF6, USP25
